NAD+-protein-cysteine ADP-ribosyltransferase activity
Macaca mulatta, Gene Ontology annotations

Catalysis of the reaction: L-cysteinyl-[protein] + NAD+ = H+ + nicotinamide + S-(ADP-D-ribosyl)-L-cysteinyl-[protein].

Identifier: GO:0140803
Parent terms: is a NAD+-protein mono-ADP-ribosyltransferase activity
Aspect: molecular function
Evidence codes: IEA electronic annotation

Genes annotated directly: enables, IEA (5):
PARP12, PKM, SIRT4, PARP11, TIPARP
